Signature: Viral_Prueitt08_34genes
Species: Homo sapiens
Database: GeneSigDB
Description: TABLE III. Protein-Coding RNAsWith Differential Expression Between PNI andNon-PNITumors ND: no difference (FDR<30%). *Fold change: expression PNI versus non-PNI (reference). **Gleason score: fold change (FDR %) for high (7?9) versus low (5?6) Gleason score (reference).
Tissue: Viral
Study organism: Human
Platform: affy_U133A_2
Source paper: PMID 18459106, Table31

Genes (32):
ABAT ACADL AP2S1 CXADR EIF5B FECH GPR37 INPP4B LACTB2 MAF MAGEH1 MAN2B2 MGST3 MRPL39 MT1F MT1G MT1H MT1M MT1X MT2A NPR3 PLGRKT PTGER4 PTPRM RAB27A
SLC38A4 SMS TBC1D4 TENM1 TNFAIP8 TTC12 ZNF652
